gga-miR-1745
Gallus gallus, miRDB v6.0

Method: targets predicted by MirTarget, scored from 50 to 100; a score above 80 is most likely real

Predicted targets, score 80 to 90 (124):
RC3H1, NKIRAS2, EYA3, TAF5, EDC3, ABAT, CCDC9B, ERGIC2, PEX5L, DDIAS, TMEM161B, ZNF212, FLT4, TSHZ2, RABEP1, FREM1, WNT11, CEP85, GANC, FAM46C, DGKZ, IP6K3, LOC101748867, NFAT5, RAB40B,
CHST3, PLEKHA8, NDC80, MFN2, SGMS2, ZMAT4, GRHL2, UBE2G2, LMO3, SYNGR3, ZDHHC20, SSBP2, ENTPD7, CAMK1D, NSMF, PTGS1, RAB11FIP4, CLGN, TMEM200B, LOC100859549, CLSTN1, LYG4, BAZ1B, MAGI2, C2orf50,
ANGPTL4, AFF3, KRTCAP3, IGSF9B, C15orf62, RPA2, NEFL, DENND2A, NMT2, CAMSAP2, BEND4, MLEC, KRT80, SLC36A4, ILDR1, CDK6, KLF12, STX18, MHCY2B1, PSD3, PPEF2, RHOF, RNF166, S100B, CLRN3,
CSNK1A1, ASB10, SSH2, MIEF1, GPALPP1, SEC24C, PDZD2, SAMD12, NCK1, HSD17B11, PDE7B, KIF7, LARGE1, LATS2, REL, B4GALT1, VHL, PHETA2, SPATA18, PITPNM3, NELFCD, SLC9A7, MGME1, LMOD2, STK32C,
SIX5, TP53INP2, MMP16, TTPA, RNF43, NCEH1, NHLRC1, POU2F1, LOC768760, DCAF12L2, SCAI, EXOC5, KCNA6, CPD, MAP4K5, APIP, PIGH, PDCD10, GPR35, SMG5, LOC121106434, UBASH3B, C6orf106, MARCHF8

Predicted targets, score 90 to 100 (56):
- ARID4A (AT-rich interaction domain 4A)
- ARL11 (ADP ribosylation factor like GTPase 11)
- AvBD5 (avian beta-defensin 5)
- C1QTNF1 (C1q and TNF related 1)
- CNTD1 (cyclin N-terminal domain containing 1)
- COL12A1 (collagen type XII alpha 1 chain)
- COL8A2 (collagen type VIII alpha 2 chain)
- DNM3 (dynamin 3)
- DPP9 (dipeptidyl peptidase 9)
- GRPEL2 (GrpE like 2, mitochondrial)
- HES5A (hes family bHLH transcription factor 5A)
- HEXDC (hexosaminidase D)
- IGDCC3 (immunoglobulin superfamily DCC subclass member 3)
- KCND3 (potassium voltage-gated channel subfamily D member 3)
- KCNG4 (potassium voltage-gated channel modifier subfamily G member 4)
- KCNK9 (potassium two pore domain channel subfamily K member 9)
- KDM1B (lysine demethylase 1B)
- KLHL12 (kelch like family member 12)
- KLHL17 (kelch like family member 17)
- MAPRE1 (microtubule associated protein RP/EB family member 1)
- METTL14 (methyltransferase like 14)
- MMP13 (matrix metallopeptidase 13)
- NCOA6 (nuclear receptor coactivator 6)
- NCOA7 (nuclear receptor coactivator 7)
- OXSR1 (oxidative stress responsive 1)
- PAK3 (p21 (RAC1) activated kinase 3)
- PDXK (pyridoxal (pyridoxine, vitamin B6) kinase)
- PDZD11 (PDZ domain containing 11)
- PLEKHA5 (pleckstrin homology domain containing A5)
- PLEKHD1 (pleckstrin homology and coiled-coil domain containing D1)
- PRKCA (protein kinase C alpha)
- RAD51B (RAD51 paralog B)
- RAPGEF5 (Rap guanine nucleotide exchange factor 5)
- RBBP4 (RB binding protein 4, chromatin remodeling factor)
- RBPJL (recombination signal binding protein for immunoglobulin kappa J region like)
- RFLNA (refilin A)
- RIMS4 (regulating synaptic membrane exocytosis 4)
- RRAD (RRAD, Ras related glycolysis inhibitor and calcium channel regulator)
- SAP130 (Sin3A associated protein 130)
- SLC13A4 (solute carrier family 13 member 4)
- SLC22A13 (solute carrier family 22 member 13)
- SLF1 (SMC5-SMC6 complex localization factor 1)
- TANC2 (tetratricopeptide repeat, ankyrin repeat and coiled-coil containing 2)
- TBC1D24 (TBC1 domain family member 24)
- TNFAIP8L3 (TNF alpha induced protein 8 like 3)
- TNS3 (tensin 3)
- TRIM67 (tripartite motif containing 67)
- TWIST2 (twist family bHLH transcription factor 2)
- UBP1 (upstream binding protein 1 (LBP-1a))
- UPF3A (UPF3A regulator of nonsense mediated mRNA decay)
- VASH1 (vasohibin 1)
- WASF2 (WAS protein family member 2)
- XRCC5 (X-ray repair cross complementing 5)
- ZBTB10 (zinc finger and BTB domain containing 10)
- ZNF652 (zinc finger protein 652)
- ZSWIM6 (zinc finger SWIM-type containing 6)

Transcript models since retired from RefSeq, score 80 or more (134):
- XM_004937021
- XM_004937167
- XM_004937722
- XM_004937723
- XM_004937725
- XM_004937731
- XM_004937965
- XM_004938809
- XM_004938889
- XM_004947438
- XM_004948063
- XM_015275365
- XM_015276420
- XM_015276819
- XM_015277498
- XM_015277501
- XM_015277502
- XM_015278135
- XM_015279563
- XM_015279578
- XM_015279844
- XM_015279846
- XM_015279847
- XM_015279848
- XM_015279914
- XM_015279946
- XM_015280250
- XM_015281177
- XM_015281719
- XM_015281918
- XM_015283054
- XM_015284514
- XM_015287042
- XM_015287043
- XM_015287045
- XM_015287046
- XM_015287047
- XM_015287048
- XM_015287049
- XM_015287436
- XM_015287450
- XM_015287588
- XM_015288379
- XM_015288380
- XM_015288381
- XM_015288382
- XM_015288384
- XM_015288398
- XM_015288419
- XM_015288462
- XM_015288794
- XM_015288799
- XM_015288805
- XM_015288813
- XM_015289621
- XM_015289630
- XM_015289636
- XM_015289832
- XM_015290041
- XM_015290354
- XM_015290462
- XM_015290497
- XM_015290532
- XM_015290534
- XM_015290535
- XM_015290536
- XM_015290537
- XM_015290538
- XM_015290539
- XM_015290540
- XM_015290541
- XM_015291367
- XM_015291599
- XM_015291870
- XM_015291876
- XM_015291883
- XM_015291886
- XM_015291892
- XM_015291896
- XM_015291903
- XM_015291912
- XM_015291924
- XM_015291932
- XM_015291936
- XM_015291953
- XM_015291960
- XM_015291980
- XM_015291988
- XM_015292584
- XM_015292585
- XM_015292586
- XM_015292588
- XM_015293332
- XM_015294744
- XM_015294745
- XM_015295787
- XM_015295788
- XM_015296103
- XM_015296731
- XM_015296737
- XM_015297072
- XM_015297488
- XM_015297491
- XM_015297521
- XM_015297522
- XM_015297523
- XM_015298140
- XM_015298143
- XM_015298144
- XM_015298145
- XM_015298146
- XM_015298150
- XM_015298319
- XM_015298875
- XM_015298876
- XM_015298877
- XM_015298878
- XM_015299379
- XM_015299381
- XM_015299628
- XM_015299656
- XM_015300047
- XM_015300048
- XM_015300049
- XM_015300050
- XM_015300200
- XM_015300469
- XM_415766
- XM_416410
- XM_417378
- XM_418162
- XM_420892
- XM_421181
- XM_429188
